Organism: Homo sapiens
Source: Harmonizome dataset GeneRIF Biological Term Annotations
Set type: biological term
Association: gene-biological term associations from literature-supported statements describing functions of genes
Measurement: association by literature curation

Genes (9):
ALB CDKN1B COMT GIPC3 HTR2A IGFBP3 MKI67 PCNA TGFB1

Gene set: acoustic
